resistance to chemicals: decreased (curcumin | methyl methanesulfonate)
Saccharomyces cerevisiae S288C, Saccharomyces Genome Database phenotype annotations

Parent terms: is a resistance to chemicals: decreased

Genes whose perturbation gives this phenotype (5):
- GCN5 (histone acetyltransferase GCN5): null, classical genetics, The combination of MMS and curcumin has a synergistic effect compared to either chemical alone PMID:26218133
- HDA1 (histone deacetylase HDA1): null, classical genetics, The presence of MMS intensifies the effect of curcumin, even though 0.02% MMS alone has no effect PMID:26218133
- RPD3 (histone deacetylase RPD3): null, classical genetics, The combination of MMS and curcumin has a synergistic effect compared to either chemical alone PMID:26218133
- RTT109 (H3 histone acetyltransferase RTT109): null, classical genetics, The combination of MMS and curcumin has a synergistic effect compared to either chemical alone PMID:26218133
- SIR2 (NAD-dependent histone deacetylase SIR2): null, classical genetics, The combination of MMS and curcumin has a synergistic effect compared to either chemical alone PMID:26218133
